# Gallbladder Disease 1

Organism: Rattus norvegicus
Source: Alliance of Genome Resources disease annotations
Evidence codes: IEA electronic annotation

Associated genes (3):
- Pot1 (protection of telomeres 1): marker via orthology, IEA based on POT1 (Hsa)
- Pot1b (protection of telomeres 1B): marker via orthology, IEA based on POT1 (Hsa)
- Abcb4 (ATP binding cassette subfamily B member 4): implicated via orthology, IEA based on Abcb4 (Mmu)

Identifier: DOID:9004618
Synonyms: CHOLELITHIASIS, LOW PHOSPHOLIPID-ASSOCIATED; GBD1; LPAC
Parent terms: is a gallbladder disease; is a Gallstones
